MNX1 (motor neuron and pancreas homeobox 1)
Homo sapiens, ChEA3, Enrichr query co-occurrence library

Content: the 300 genes that most often appear with the factor in gene lists submitted for enrichment analysis

Co-occurring genes (295):
FOXA1, PITX1, FOS, ONECUT2, EGR1, AURKB, FOXA2, LHX2, NEURL1, NCOA3, PTP4A3, ATF3, SIM2, EGR3, HOOK1, PAX6, LEF1, EN2, FOXC1, SOX9, ADM, CDX2, PITX2, HOXC13, OSER1,
GDF15, KRT19, GATA4, LMX1B, BHLHE40, PDHX, GATA3, MLF2, ESRP1, KLF4, FGFR3, ZIC2, INSM1, EGR2, EGFR, FOXD1, HOOK2, NPTX2, VSIG2, DLX2, CXCL10, WT1, MSX1, HOXA13, FOXQ1,
MECOM, MAFB, CELSR1, EEF1A2, DUSP6, EN1, CACNA1A, MYB, ID4, HOXC10, CDKN2A, TINAGL1, POU3F2, GATA2, SOX11, EPCAM, TFAP2A, GFI1, MEIS2, SIX2, TESC, TBX1, GATA6, LHX1, MSX2,
HOXA9, POU4F1, FZD9, SIX1, HOXA5, EVX1, SOCS2, SLC6A2, IRX3, ALDH1A3, CXCR4, HOXD11, HNF1B, RASD1, PPARG, OVOL2, SGK1, DLX1, EOMES, GBX2, PAX9, DSP, PXDN, LRIG1, OTX1,
CDKN1A, FEV, WNT7B, CHD6, RET, SOX4, TFAP2C, BMP2, HOXD13, HOXB13, PCDH8, PLPPR3, TGFBR3, CBX4, CHEK2, PAX2, HHAT, ID1, MMP9, HOXD8, PPP2R2C, PKN1, KRT8, ID3, CXXC1,
JUN, OSR2, HOXA10, TBX2, HOXD10, LGALS12, COL1A1, GATD3, SP5, CNTNAP2, CLDN7, HOXA7, NR4A2, SYT13, ALX4, ID2, ISL1, KLRG1, MYC, PAX3, EMX1, LAMB3, DLX6, BARX1, ADRA2A,
DDIT4, SATB2, IGFBP3, KRT18, CDH2, EFNA2, LHX4, LOXL2, IRS2, WNT3, SOX2, CDKN2C, SHH, EBF3, KIF26B, BMP7, NFIB, FOXD2, FOSB, ATP2C2, BCL11B, ADAMTS1, DDR2, ITPKA, EDN2,
IRX5, FOXG1, FANCA, NFATC1, GAD1, CCN1, ARHGEF16, LHFPL3, TBX3, NR2F2, GPRC5C, SGK3, NR5A2, SLC16A3, UNC5B, HOXB9, MELTF, C1QTNF1, LGALSL, CDKN1C, FZR1, ETV4, HOXC4, RIPPLY3, HOXD9,
MRTFA, SHOX2, COL2A1, LIFR, NEUROG2, HOXB3, MYBL2, TRPM2, BIK, HOXC6, PTGS2, DLX5, ZFHX3, ONECUT1, TLX3, IRX2, HOXC8, KREMEN2, LPAR1, CLDN3, BIRC5, NRN1, KLF5, MOCOS, FOXD3,
ASCL2, HSD17B2, ZBTB16, SAMD5, SIX3, CCND2, COMP, BCL6, RUNX1, CDK5R2, KIT, IER5L, PRNP, WNT4, MEST, CEBPA, PRDM1, ZIC5, TLX1, ELF3, ZFP36, MEIS1, DLX4, FOXF2, LAMC2,
PRDM16, TSPAN8, SP8, ANK1, POLR2D, DMRT2, NPPC, MLXIPL, ITM2C, RGS2, PAX5, HOXB6, GRB7, HOXA4, NDNF, BARHL2, ABCB1, HES6, ESPN, MKI67, FOXB1, ANGPTL4, NR5A1, HAS3, TWIST1,
CCN2, SOX18, PAX7, CADPS2, HOXB7, GJB2, CYP1B1, GPRC5A, GLI2, DMRTA2, VGF, STC2, NR2F1, PCDH17, GADD45B, IGFBP5, PROX1, TRIB3, FOXM1, FGFR1
